Organism: Mus musculus
Source: Enrichr library Azimuth 2023
Set type: marker genes of a cell type
Resource: https://azimuth.hubmapconsortium.org/

Genes (9):
- Nxph1 (neurexophilin 1)
- Fgf13 (fibroblast growth factor 13)
- Ptprm (protein tyrosine phosphatase receptor type M)
- Lamp5 (lysosomal-associated membrane protein family, member 5)
- Pde4b (phosphodiesterase 4B, cAMP specific)
- Cntn6 (contactin 6)
- Npy (neuropeptide Y)
- Grid1 (glutamate receptor, ionotropic, delta 1)
- Pdlim5 (PDZ and LIM domain 5)

Set: Mouse Motor Cortex-cluster-Lamp5+ Pdlim5+ GABAergic Neuron 1
